Drugs and their targets in the Therapeutic Target Database (DSigDB)
Organism: Homo sapiens

CHEMBL246964: inhibitor of CMA1
NK3201: inhibitor of CMA1
Chymostatin: inhibitor of CMA1
CHEMBL281124: inhibitor of CMA1
PHENYLALANYLMETHANE: inhibitor of CMA1
Leupeptin: inhibitor of CMA1, F2
Benzylsulfinic Acid: inhibitor of CMA1, HPN
CHEMBL462582: inhibitor of CNR1
Taranabant: antagonist of CNR1; inhibitor of CNR1; drug s of CNR1
dodecane-1-sulfonyl fluoride: inhibitor of CNR1
AC1O4QIO: antagonist of CNR1; drug s of CNR1
AM251: antagonist of CNR1
N-(4-methoxyphenyl)oleamide: inhibitor of CNR1
Dronabinol: agonist of CNR1; drug s of CNR1
Rimonabant: antagonist of CNR1; drug s of CNR1
methanandamide: antagonist of CNR1
AGN-PC-087SY7: antagonist of CNR1; drug s of CNR1
CHEMBL199906: inhibitor of CNR1
cis-N-oleoylcyclopropanolamide: inhibitor of CNR1
rac-trans N-arachidonoylcyclopropanolamide: inhibitor of CNR1
2-[(2,6-dichloro-3-methylphenyl)amino]benzoate: antagonist of CNR1; drug s of CNR1
Semiplenamide B: inhibitor of CNR1
Anandamide: agonist of CNR1
N-(4-methoxybenzyl)oleamide: inhibitor of CNR1
CHEMBL163701: inhibitor of CNR1
(6,6-dimethyl-3-nonan-2-yl-7,8,9,10-tetrahydrobenzo[c]chromen-1-yl) 5-(diethylamino)pentanoate: antagonist of CNR1; drug s of CNR1
Drinabant: antagonist of CNR1; drug s of CNR1
methyl icosylphosphonofluoridate: inhibitor of CNR1
n-oleoylethanolamine: inhibitor of CNR1
UNII-B49D0HH807: inhibitor of CNR1
Otenabant hydrochloride: antagonist of CNR1; drug s of CNR1
Semiplenamide G: inhibitor of CNR1
semiplenamide A: inhibitor of CNR1
orlistat: inhibitor of CNR1
UNII-Q2TWQ1I31U: antagonist of CNR1; drug s of CNR1
acea: agonist of CNR1
CHEMBL219156: inhibitor of CNR1
HU-210: inhibitor of CNR2, CNR1; agonist of CNR1
CHEMBL199702: inhibitor of CNR1
(1R,2S)-N-Arachidonoylcyclopropanolamide: inhibitor of CNR1
